Disease: Schinzel-Giedion syndrome
Species: Danio rerio
Database: Alliance of Genome Resources disease annotations
Description: An ectodermal dysplasia characterized by distinctive facial features, hydronephrosis, severe developmental delay, typical skeletal malformations, genital and cardiac anomalies, and increased tumor prevalence that has material basis in heterozygous mutation in the SETBP1 gene on chromosome 18q12.3.
Identifier: DOID:0070509
Synonyms: Schinzel-Giedion midface-retraction syndrome; SGS
Parent terms: is a autosomal dominant disease; is a intellectual disability; is a ectodermal dysplasia; is a Malformed Nails; is a Congenital Hand Deformities; is a Craniofacial Abnormalities
Evidence codes: IEA electronic annotation

Associated genes (1):
- setbp1 (SET binding protein 1): implicated via orthology, IEA based on SETBP1 (Hsa)
